Organism: Mus musculus
Source: Gene Ontology annotations
Aspect: molecular function
Evidence codes: EXP inferred from experiment; IEA electronic annotation; ISO sequence orthology

Genes annotated directly (1):
- Slc17a5 (solute carrier family 17 (anion/sugar transporter), member 5): enables, EXP PMID:18695252; IEA; ISO

GO term: sialic acid:proton symporter activity
Enables the transfer of a solute or solutes from one side of a membrane to the other according to the reaction: sialate(out) + H+(out) = sialate(in) + H+(in).
Identifier: GO:0015538
Synonyms: sialic acid:hydrogen symporter activity
Parent terms: is a sialic acid transmembrane transporter activity; is a solute:proton symporter activity
